Set: Short distal phalanx of finger
Species: Homo sapiens
Database: Enrichr library DisGeNET
Set type: genes associated with a disease
Resource: https://www.disgenet.org

Genes (66):
- ARSL (arylsulfatase L)
- TRPV4 (transient receptor potential cation channel subfamily V member 4)
- MGP (matrix Gla protein)
- DOCK6 (dedicator of cytokinesis 6)
- DYNC2LI1 (dynein cytoplasmic 2 light intermediate chain 1)
- SMARCA4 (SWI/SNF related BAF chromatin remodeling complex subunit ATPase 4)
- SLC25A24 (solute carrier family 25 member 24)
- KDM5C (lysine demethylase 5C)
- TRPS1 (transcriptional repressor GATA binding 1)
- ARHGAP31 (Rho GTPase activating protein 31)
- ARID1A (AT-rich interaction domain 1A)
- GPC4 (glypican 4)
- EVC (EvC ciliary complex subunit 1)
- LMNA (lamin A/C)
- COL10A1 (collagen type X alpha 1 chain)
- ARID2 (AT-rich interaction domain 2)
- CWC27 (CWC27 spliceosome associated cyclophilin)
- SMARCE1 (SWI/SNF related BAF chromatin remodeling complex subunit E1)
- ZBTB20 (zinc finger and BTB domain containing 20)
- POC1A (POC1 centriolar protein A)
- DVL1 (dishevelled segment polarity protein 1)
- ARID1B (AT-rich interaction domain 1B)
- IHH (Indian hedgehog signaling molecule)
- CCDC22 (CCC complex scaffolding subunit CCDC22)
- PIGN (phosphatidylinositol glycan anchor biosynthesis class N)
- CRIPT (CXXC repeat containing interactor of PDZ3 domain)
- IFT52 (intraflagellar transport 52)
- CLCN7 (Cl-/H+ antiporter 7)
- NOTCH1 (notch receptor 1)
- CHST3 (carbohydrate sulfotransferase 3)
- NOG (noggin)
- ROR2 (ROR family WNT receptor 2)
- SETBP1 (SET binding protein 1)
- HOXD13 (homeobox D13)
- KCNH1 (potassium voltage-gated channel subfamily H member 1)
- COMP (cartilage oligomeric matrix protein)
- GPC3 (glypican 3)
- KCNJ8 (potassium inwardly rectifying channel subfamily J member 8)
- FLNB (filamin B)
- PCNT (pericentrin)
- SOX11 (SRY-box transcription factor 11)
- PTHLH (parathyroid hormone like hormone)
- CTSK (cathepsin K)
- WDR35 (WD repeat domain 35)
- SMARCB1 (SWI/SNF related BAF chromatin remodeling complex subunit B1)
- FLNA (filamin A)
- ZMPSTE24 (zinc metallopeptidase STE24)
- IFT43 (intraflagellar transport 43)
- GLI1 (GLI family zinc finger 1)
- RBPJ (recombination signal binding protein for immunoglobulin kappa J region)
- JAG1 (jagged canonical Notch ligand 1)
- RPS6KA3 (ribosomal protein S6 kinase A3)
- GGCX (gamma-glutamyl carboxylase)
- COL2A1 (collagen type II alpha 1 chain)
- MCTP2 (multiple C2 and transmembrane domain containing 2)
- NXN (nucleoredoxin)
- EOGT (EGF domain specific O-linked N-acetylglucosamine transferase)
- STAMBP (STAM binding protein)
- DLL4 (delta like canonical Notch ligand 4)
- IFT122 (intraflagellar transport 122)
- WDR19 (WD repeat domain 19)
- NOTCH2 (notch receptor 2)
- HOXA13 (homeobox A13)
- NFIX (nuclear factor I X)
- ABCC9 (ATP binding cassette subfamily C member 9)
- EVC2 (EvC ciliary complex subunit 2)
